# cell-substrate adhesion

Organism: Homo sapiens
Source: miEAA, miRPathDB GO Biological process mature

microRNAs (39):
hsa-miR-125a-5p, hsa-miR-200b-3p, hsa-miR-429, hsa-miR-145-5p, hsa-miR-205-5p, hsa-miR-27a-5p, hsa-miR-296-5p, hsa-miR-31-5p, hsa-miR-195-5p, hsa-miR-22-3p, hsa-miR-155-5p, hsa-miR-6716-3p, hsa-miR-29c-3p, hsa-miR-1-3p, hsa-miR-451a, hsa-miR-214-3p, hsa-miR-148a-3p, hsa-miR-133b, hsa-miR-6836-5p, hsa-miR-199a-5p, hsa-miR-17-3p, hsa-miR-6132, hsa-miR-29b-3p, hsa-miR-9-5p, hsa-miR-21-5p,
hsa-miR-146a-5p, hsa-miR-29a-3p, hsa-miR-30a-3p, hsa-miR-193a-3p, hsa-miR-199a-3p, hsa-miR-143-3p, hsa-miR-126-3p, hsa-miR-200c-3p, hsa-miR-203a-3p, hsa-miR-124-3p, hsa-miR-34a-3p, hsa-miR-152-3p, hsa-miR-135a-5p, hsa-miR-16-5p
